Organism: Rattus norvegicus
Source: Gene Ontology annotations
Aspect: biological process
Evidence codes: IEA electronic annotation; ISO sequence orthology

Genes annotated directly (1):
- Pkhd1 (PKHD1 ciliary IPT domain containing fibrocystin/polyductin): involved in, IEA; ISO

Further genes annotated to more specific terms (5):
Cdc25a, Hdac6, Nppb, Gpbar1, Mtor

GO term: regulation of cholangiocyte proliferation
Any process that modulates the frequency, rate or extent of cholangiocyte proliferation.
Identifier: GO:1904054
Synonyms: regulation of hepatoblast proliferation
Parent terms: is a regulation of epithelial cell proliferation
Regulates: regulates cholangiocyte proliferation
Child terms with annotated genes: negative regulation of cholangiocyte proliferation (1); positive regulation of cholangiocyte proliferation (4)
